Set: hsa-miR-3920
Species: Homo sapiens
Database: Harmonizome dataset TargetScan Predicted Conserved microRNA Targets
Link: http://www.targetscan.org/cgi-bin/targetscan/vert_70/targetscan.cgi?mirg=hsa-miR-3920
Set type: microRNA
Association: target gene-microRNA associations predicted using conserved miRNA seed sequences
Measurement: association by computational motif search

Genes (336):
RSU1, IL20RA, RBPMS, GDF6, MTHFD2, HSF2, GNPDA1, PTPRF, ZDHHC17, GRAMD2B, ROBO1, SCG3, POMT2, GHR, PGM3, IKZF4, BMP2, TRIM37, FGF2, BCAP29, ITPRIPL2, MAP9, APLP2, WHAMM, AMOT,
SLC44A1, CARF, JMJD1C, MYL12A, PFKFB2, C5orf24, TAPT1, WWC3, IBTK, HEXIM1, TMEM183BP, SPOCK2, TWF1, NDUFC2, OCA2, PHF12, SIPA1L2, TMEM183A, TXNDC5, SCYL1, FAM174A, ZKSCAN7, FAM133B, HOXA9, CDCA8,
GSR, MYL12B, FGF7, CIROZ, ADAP2, ASXL2, FBXO33, PTPMT1, CASK, KLF9, REEP5, GDPD1, VAMP3, GRID1, MAGI1, FCHSD2, GPR137C, PCGF5, GCA, PLCXD3, CASQ2, PDP1, AP5M1, CHL1, C20orf173,
NRIP1, SNX6, RAP2C, COMMD6, ST8SIA4, RAB7A, LDLRAD4, CDADC1, NRBF2, PRR18, SLC33A1, FBXL4, YWHAB, TCF24, DNHD1, GRIA4, CTNNA1, MAPDA, SPATS2L, GOLGA5, BDP1, AGO1, XIAP, DYNC1LI1, PABIR1,
GPR180, APOO, SLITRK1, VPS26C, SH3D19, C8orf88, SLC9A4, SEPHS1, CAV2, GJB7, ACTR2, CRTC3, YWHAG, LGI2, ARFGEF1, TSHZ3, ACADSB, NLGN1, PCSK1, MAX, ZNF407, DAZL, ZNF667, C18orf32, LRRTM4,
FBXW7, NDFIP2, BMPR2, FAM120A, ACVR1, FOXK1, CEP85L, RPL17-C18orf32, ZNF608, RSRC2, KMT2C, NCOA1, DLL4, NEGR1, NAMPT, TMEM135, DAZ3, E2F3, DAZ4, DAZ1, DAZ2, BBC3, ENOSF1, TBL1XR1, LINC03122,
MAPK1IP1L, DDX3X, RAB14, CAPN12, CCDC6, SHCBP1, HIRA, CACNA1I, ATP6V1C1, SOX6, PGRMC1, PDS5B, RAB27B, WIPF2, CSMD1, TMCC3, CLHC1, LEMD2, SLC45A3, GIPC2, TBC1D15, CCDC149, GORAB, ETS1, NWD2,
KCNN2, PPARA, EEF1A1, CLYBL, ARHGEF12, IFT57, GOLPH3L, MTMR12, NT5C2, MFSD6, LNPK, SEC23B, PPP4R3A, PDCD7, LETM1, POU2F1, INO80, PLA2R1, MED13L, ATP6V1A, USP34, ENC1, SHTN1, NIP7, DGKB,
CDK13, SOX21, PPM1A, YTHDF3, XPR1, KCNMA1, DNAJC3, ENG, SKIDA1, NCOA7, MAP3K20, EYA3, VPS13D, CPEB3, MEIS1, IKZF2, TNPO3, ST6GALNAC6, CNBP, MAPK14, STAG3L4, EEF1AKMT2, EHF, IRF2BP2, ZNF662,
ZNF148, GALNT17, FAXC, NTM, THBS2, SSR1, CD4, ZNF527, SOS1, USP47, TRPM7, HEY1, WWC2, MAP3K1, MXRA5, DPY19L3, OLA1, ZBTB44, TCF12, TSPAN3, NHLRC2, COMMD2, FAM120C, CLTC, AAK1,
NTN5, ANKRD12, LINC02898, LPCAT2, DHX33, DLG3, TAB3, AGAP1, EIF4E3, DBT, ARL4C, XPO4, SMPD3, SHOX2, EPOP, KCND1, CNOT6L, COPS2, MAF, RAG1, NSD2, ZNF280C, OTP, LARP4B, TBC1D5,
TRDMT1, NCOA3, BTRC, SAMTOR, TMEM107, CACNG2, MACC1, TMOD2, SIKE1, ANK1, ZFX, GSE1, DENND1B, SOX4, CRIM1, CDC50A, VDR, PCDH11Y, GSK3B, KLHDC10, ZIC1, BCL2, THRB, CLLU1, NOL4L,
MBNL3, RBBP4, KLHL15, FOXN3, NLGN4Y, TET3, KMT2A, DUSP16, TNRC6C, AFF4, CLCN5, SYNCRIP, TMEM242, MTF1, GREM1, ZCCHC24, SETD7, ZMYM2, DCX, ZDHHC21, EXOC5, HS6ST3, FRMPD4, MID2, GATC,
NAA50, NLGN4X, GFRA1, ACVR2B, CUX1, HIF1AN, ANKRD52, SH3GLB1, BCL11A, PEX26, DCLK1
